Organism: Rattus norvegicus
Source: miEAA, GO Annotations indirect mature

microRNAs (7):
rno-miR-146a-5p, rno-miR-351-3p, rno-miR-30e-5p, rno-miR-92b-3p, rno-miR-200a-3p, rno-miR-124-3p, rno-miR-25-3p

microRNA set: bone resorption (GO:0045453)
